Organism: Homo sapiens
Source: Harmonizome dataset GeneRIF Biological Term Annotations
Set type: biological term
Association: gene-biological term associations from literature-supported statements describing functions of genes
Measurement: association by literature curation

Genes (7):
- EGFR (epidermal growth factor receptor)
- IDH1 (isocitrate dehydrogenase (NADP(+)) 1)
- MIB1 (MIB E3 ubiquitin protein ligase 1)
- PTEN (phosphatase and tensin homolog)
- GSTP1 (glutathione S-transferase pi 1)
- GSTM1 (glutathione S-transferase mu 1)
- TP53 (tumor protein p53)

Gene list: oligoastrocytoma
A relatively slow-growing glioma that is derived from oligodendrocytes and tends to occur in the cerebral hemispheres, thalamus, or lateral ventricle. They may present at any age, but are most frequent in the third to fifth decades, with an earlier incidence peak in the first decade. Histologically, these tumors are encapsulated, relatively avascular, and tend to form cysts and microcalcifications. Neoplastic cells tend to have small round nuclei surrounded by unstained nuclei. The tumors may vary from well-differentiated to highly anaplastic forms. (From DeVita et al., Cancer: Principles and Practice of Oncology, 5th ed, p2052; Adams et al., Principles of Neurology, 6th ed, p655). A WHO grade II tumor composed of a conspicuous mixture of two distinct neoplastic cell types morphologically resembling the tumor cells in oligodendroglioma and diffuse astrocytoma. (WHO) (Experimental Factor Ontology, EFO_0000630)
